Compounds and their targets, DrugCentral
Organism: Mycobacterium smegmatis

bedaquiline: ATP synthase subunit c (atpE; pIC50 8.6; enzyme)
novobiocin: DNA gyrase subunit B (gyrB; pIC50 6.7; enzyme)
